# FBXO44

Organism: Homo sapiens
Source: miEAA, miRTarBase mature

microRNAs (43):
hsa-miR-1249-5p hsa-miR-129-1-3p hsa-miR-129-2-3p hsa-miR-1306-5p hsa-miR-188-3p hsa-miR-1915-3p hsa-miR-3127-3p hsa-miR-3130-3p hsa-miR-3176 hsa-miR-331-3p hsa-miR-3660 hsa-miR-3922-3p hsa-miR-4256 hsa-miR-4467 hsa-miR-4510 hsa-miR-4526 hsa-miR-4722-5p hsa-miR-4757-5p hsa-miR-4762-3p hsa-miR-4779 hsa-miR-500a-3p hsa-miR-532-3p hsa-miR-6127 hsa-miR-6129 hsa-miR-6130
hsa-miR-6133 hsa-miR-627-3p hsa-miR-6719-3p hsa-miR-6730-3p hsa-miR-6734-3p hsa-miR-6744-3p hsa-miR-6756-3p hsa-miR-6764-5p hsa-miR-6765-3p hsa-miR-6770-3p hsa-miR-6783-5p hsa-miR-6797-5p hsa-miR-6804-3p hsa-miR-6814-5p hsa-miR-6820-5p hsa-miR-6827-5p hsa-miR-6832-3p hsa-miR-6878-3p
